Organism: Homo sapiens
Source: DSigDB
Evidence: PubChem bioassay activity

Targets (2):
- AHR (aryl hydrocarbon receptor): AhR Potency (uM) 9.68854 uM
- ESR1 (estrogen receptor 1): Potency 38.5708 uM

Compound: ethion
